# congenital hydrocephalus 1

Organism: Rattus norvegicus
Source: Rat Genome Database disease ontology annotations
Evidence codes: ISO sequence orthology

A congenital hydrocephalus that has material basis in homozygous mutation in the CCDC88C gene on chromosome 14q32.

Genes annotated directly (2):
- Ccdc88c (coiled-coil and HOOK domain protein 88C): ISO from OMIM; ISO from ClinVar PMID:16199547
- Fsd1l (fibronectin type III and SPRY domain containing 1-like): ISO from ClinVar PMID:25741868

Identifier: DOID:0070682
Synonyms: HYC1; nonsyndromic hydrocephalus, autosomal recessive 1
Parent terms: is a autosomal recessive disease; is a congenital hydrocephalus
